# HNRNPR

Organism: Homo sapiens
Source: miEAA, NPInter mature

microRNAs (135):
- hsa-miR-29a-3p
- hsa-miR-1179
- hsa-miR-548g-3p
- hsa-miR-552-3p
- hsa-miR-19a-3p
- hsa-miR-302d-3p
- hsa-miR-3149
- hsa-miR-545-3p
- hsa-miR-15b-3p
- hsa-miR-1276
- hsa-miR-15a-3p
- hsa-miR-138-1-3p
- hsa-miR-548f-3p
- hsa-miR-526a-5p
- hsa-miR-520h
- hsa-miR-4311
- hsa-miR-508-3p
- hsa-miR-938
- hsa-miR-633
- hsa-miR-3185
- hsa-miR-1915-3p
- hsa-miR-129-2-3p
- hsa-miR-100-3p
- hsa-miR-1305
- hsa-miR-141-3p
- hsa-miR-3163
- hsa-miR-3146
- hsa-miR-770-5p
- hsa-miR-935
- hsa-miR-335-3p
- hsa-miR-19b-1-5p
- hsa-miR-424-3p
- hsa-miR-583
- hsa-miR-518e-3p
- hsa-miR-519c-3p
- hsa-miR-127-3p
- hsa-miR-600
- hsa-miR-192-3p
- hsa-miR-3148
- hsa-miR-186-3p
- hsa-miR-433-3p
- hsa-miR-128-3p
- hsa-miR-1284
- hsa-miR-582-3p
- hsa-miR-590-3p
- hsa-miR-1233-3p
- hsa-miR-1256
- hsa-miR-411-3p
- hsa-miR-499a-3p
- hsa-miR-2052
- hsa-miR-518f-3p
- hsa-miR-9-3p
- hsa-miR-33a-3p
- hsa-miR-224-3p
- hsa-miR-548a-3p
- hsa-miR-449c-3p
- hsa-miR-518d-3p
- hsa-miR-548u
- hsa-miR-203a-3p
- hsa-miR-103a-2-5p
- hsa-miR-4293
- hsa-miR-19b-2-5p
- hsa-miR-323b-3p
- hsa-miR-2276-3p
- hsa-miR-520g-3p
- hsa-miR-212-3p
- hsa-miR-144-3p
- hsa-miR-383-5p
- hsa-miR-223-3p
- hsa-miR-643
- hsa-miR-1245a
- hsa-miR-496
- hsa-miR-520c-3p
- hsa-miR-1972
- hsa-miR-1912-3p
- hsa-miR-302b-3p
- hsa-miR-330-3p
- hsa-miR-498-5p
- hsa-miR-1202
- hsa-miR-548p
- hsa-miR-522-3p
- hsa-miR-596
- hsa-miR-877-3p
- hsa-miR-431-3p
- hsa-miR-16-1-3p
- hsa-miR-380-3p
- hsa-miR-132-3p
- hsa-miR-33b-3p
- hsa-miR-505-3p
- hsa-miR-876-3p
- hsa-miR-337-3p
- hsa-miR-195-3p
- hsa-miR-302c-3p
- hsa-miR-3167
- hsa-miR-379-3p
- hsa-miR-519b-3p
- hsa-miR-3120-3p
- hsa-miR-532-3p
- hsa-miR-4302
- hsa-miR-2355-5p
- hsa-miR-544a
- hsa-miR-580-3p
- hsa-miR-605-5p
- hsa-miR-641
- hsa-miR-338-3p
- hsa-miR-202-3p
- hsa-miR-1197
- hsa-miR-143-3p
- hsa-miR-764
- hsa-miR-497-3p
- hsa-miR-488-3p
- hsa-miR-150-3p
- hsa-miR-2054
- hsa-miR-2278
- hsa-miR-579-3p
- hsa-miR-648
- hsa-miR-575
- hsa-miR-885-3p
- hsa-miR-182-3p
- hsa-miR-519a-3p
- hsa-miR-130b-3p
- hsa-miR-671-3p
- hsa-miR-494-3p
- hsa-miR-466
- hsa-miR-107
- hsa-miR-129-1-3p
- hsa-miR-3125
- hsa-miR-4310
- hsa-miR-3157-5p
- hsa-miR-1249-3p
- hsa-miR-548c-3p
- hsa-miR-523-3p
- hsa-miR-4261
- hsa-miR-615-3p
- hsa-miR-526b-3p
